NR2F1 (Homo sapiens): relations recorded in curated interaction databases

NR2F1 interacts with AHR (BioGRID/HPRD) [PMID 10620335, 11368516]; BCL11A (BioGRID/HPRD) [PMID 10744719, 23975195]; BCL11B (BioGRID/HPRD) [PMID 10744719, 15849318]; BSG (BioGRID) [PMID 33961781]; C1orf210 (BioGRID) [PMID 33961781]; CBX5 (BioGRID) [PMID 15849318]; CCL22 (IntAct) [PMID 33179750]; CCL24 (IntAct) [PMID 33179750]; CD70 (IntAct/BioGRID) [PMID 28514442, 33961781]; CIC (BioGRID) [PMID 29844126]; COL15A1 (BIND) [PMID 15604093]; COPS2 (BioGRID/HPRD) [PMID 10207062]; EEF1D (BIND/HPRD) [PMID 15604093]; ELAVL1 (BioGRID) [PMID 19322201]; ESR1 (DIP/BioGRID/HPRD) [PMID 9395481, 12093745]; FOS (IntAct/BioGRID) [PMID 25609649]; FOXA3 (IntAct/BioGRID) [PMID 25609649]; FOXC2 (IntAct/BioGRID) [PMID 25609649]; FOXG1 (IntAct/BioGRID) [PMID 25609649]; FOXL1 (IntAct/BioGRID) [PMID 25609649]; FOXS1 (IntAct/BioGRID) [PMID 25609649]; GLMP (BioGRID) [PMID 33961781]; GPR182 (BioGRID) [PMID 33961781]; GPR45 (BioGRID) [PMID 33961781]; GRK5 (BioGRID) [PMID 22952844].
NR2F1 interacts with GTF2B (IntAct/BioGRID/HPRD) [PMID 1517211, 8551580]; H4C1 (BioGRID) [PMID 30804502]; H4C11 (BioGRID) [PMID 30804502]; H4C12 (BioGRID) [PMID 30804502]; H4C13 (BioGRID) [PMID 30804502]; H4C14 (BioGRID) [PMID 30804502]; H4C15 (BioGRID) [PMID 30804502]; H4C16 (BioGRID) [PMID 30804502]; H4C2 (BioGRID) [PMID 30804502]; H4C3 (BioGRID) [PMID 30804502]; H4C4 (BioGRID) [PMID 30804502]; H4C5 (BioGRID) [PMID 30804502]; H4C6 (BioGRID) [PMID 30804502]; H4C8 (BioGRID) [PMID 30804502]; H4C9 (BioGRID) [PMID 30804502]; HCST (BioGRID) [PMID 33961781]; HNF4A (HPRD) [PMID 10652338]; HNRNPH1 (BioGRID) [PMID 26760575]; IFNA16 (IntAct) [PMID 33179750]; IFNA17 (IntAct) [PMID 33179750]; IFNA8 (IntAct) [PMID 33179750]; IL17A (IntAct) [PMID 33179750]; IL37 (IntAct) [PMID 33179750]; ISL1 (BioGRID/HPRD) [PMID 11043578]; LMBR1L (BioGRID) [PMID 31073040].
NR2F1 interacts with MAP6 (BIND/HPRD) [PMID 15604093]; MCPH1 (BioGRID) [PMID 29150431]; MFSD4A (BioGRID) [PMID 33961781]; MICB (BioGRID) [PMID 33961781]; MPPED1 (BIND/IntAct/BioGRID) [PMID 15604093, 26186194, 28514442, 33961781]; MPPED2 (BIND/BioGRID) [PMID 15604093, 33961781]; NCOA1 (HPRD) [PMID 10652338]; NCOA2 (BioGRID) [PMID 10652338]; NCOA3 (BioGRID) [PMID 10652338]; NCOR2 (HPRD) [PMID 16219912]; NSD1 (BioGRID) [PMID 23975195]; PFDN1 (IntAct/BioGRID) [PMID 21900206]; PHB2 (BioGRID) [PMID 15140878]; PLEKHA4 (BioGRID) [PMID 31091453]; POU2F1 (BioGRID) [PMID 8622679]; POU2F2 (BioGRID) [PMID 8622679]; PPP1R15A (IntAct) [PMID 29109149]; PRKN (BioGRID) [PMID 35509820]; RBBP4 (BioGRID) [PMID 31435636]; RNF13 (BioGRID) [PMID 26186194, 33961781]; RXRA (HPRD) [PMID 1311101]; SP1 (BioGRID/HPRD) [PMID 9388268, 15849318]; TEAD2 (IntAct/BioGRID) [PMID 25609649]; TFAP4 (BioGRID) [PMID 19505873]; THRA (HPRD) [PMID 1331778].
NR2F1 interacts with TNFSF14 (BioGRID) [PMID 33961781]; TNIP2 (BioGRID) [PMID 27609421]; XCL1 (IntAct) [PMID 33179750].